# B cell, Brain, Medulloblastoma

Organism: Homo sapiens
Source: CellMarker 2.0
Tissue: Brain
Condition: Medulloblastoma

Marker genes (1):
- CD19 (CD19 molecule): experiment (PMID 31983537)

Cell Ontology: CL:0000236
Papers: Astrocytic trans-Differentiation Completes a Multicellular Paracrine Feedback Loop Required for Medulloblastoma Tumor Growth. Cell 2020 (PMID 31983537)
